Organism: Mus musculus
Source: singleCellBase
Tissue: Retina

Markers, PMID 30645148 (1):
Prkca

Markers, PMID 30645148 (1):
Slc6a9

Cell type: NA, Retina
Subtypes: Rod bipolar cells; Glycinergic amacrine cells
Papers: Conditional deletion of Des1 in the Mouse retina does not impair the visual cycle in cones
